Organism: Xenopus laevis
Source: Xenbase phenotype annotations

Genes whose perturbation gives this phenotype (2):
- crim1.L (cysteine rich transmembrane BMP regulator 1 (chordin-like) L homeolog): morpholino injection PMID:22427856
- crim1.S (cysteine rich transmembrane BMP regulator 1 (chordin-like) S homeolog): morpholino injection PMID:22427856

Phenotype: absent neural tube
Absence of neural tube.
Identifier: XPO:0103302
Synonyms: missing neural tube
